# Proteins Involved in Pyelonephritis

Organism: Homo sapiens
Source: Enrichr library Elsevier Pathway Collection
Set type: genes taking part in a curated pathway
Resource: http://www.transgene.ru/disease-pathways/

Genes (9):
PLAT CXCL8 MPO IL17A RNASE7 CSF3 OXT TNF DEFA5
